Organism: Bos taurus
Source: Gene Ontology annotations
Aspect: biological process
Evidence codes: IEA electronic annotation

Genes annotated directly (1):
- HOXA1 (homeobox A1): involved in, IEA

GO term: abducens nerve formation
The process that gives rise to the abducens nerve. This process pertains to the initial formation of a structure from unspecified parts. The motor function of the abducens nerve is to contract the lateral rectus which results in abduction of the eye.
Identifier: GO:0021599
Parent terms: is a cranial nerve formation; part of abducens nerve morphogenesis
